Organism: Homo sapiens
Source: Harmonizome dataset DGIdb Drug Targets 2026
Set type: drug
Association: protein-drug associations by data aggregation and curation
Measurement: association by data aggregation

Genes (11):
- DRD4 (dopamine receptor D4)
- CHRM5 (cholinergic receptor muscarinic 5)
- CHRM4 (cholinergic receptor muscarinic 4)
- HTR2C (5-hydroxytryptamine receptor 2C)
- CHRM2 (cholinergic receptor muscarinic 2)
- DRD2 (dopamine receptor D2)
- CHRM3 (cholinergic receptor muscarinic 3)
- DRD1 (dopamine receptor D1)
- CHRM1 (cholinergic receptor muscarinic 1)
- HRH1 (histamine receptor H1)
- HTR2A (5-hydroxytryptamine receptor 2A)

Gene set: THIETHYLPERAZINE
Link: https://dgidb.org/results?searchType=drug&searchTerms=THIETHYLPERAZINE
